Organism: Homo sapiens
Source: Harmonizome dataset CTD Gene-Chemical Interactions
Set type: chemical
Association: gene-chemical associations by manual literature curation
Measurement: association by literature curation

Genes (10):
- CCL2 (C-C motif chemokine ligand 2)
- CXCL8 (C-X-C motif chemokine ligand 8)
- IFNG (interferon gamma)
- IL1B (interleukin 1 beta)
- IL6 (interleukin 6)
- TF (transferrin)
- TGFB1 (transforming growth factor beta 1)
- TIMP1 (TIMP metallopeptidase inhibitor 1)
- TNF (tumor necrosis factor)
- TNFRSF11B (TNF receptor superfamily member 11b)

Gene list: Titanium
A titanium group element atom that has formula Ti. (Chemical Entities of Biological Interest Ontology, CHEBI_33341)
Link: http://ctdbase.org/detail.go?type=chem&acc=D014025
